Organism: Homo sapiens
Source: Gene Ontology annotations
Aspect: cellular component
Evidence codes: IDA direct assay

Genes annotated directly (3):
- MPHOSPH8 (M-phase phosphoprotein 8): part of, IDA PMID:39013473; IDA PMID:39489739
- PPHLN1 (periphilin 1): part of, IDA PMID:39013473
- TASOR2 (transcription activation suppressor family member 2): part of, IDA PMID:39013473; IDA PMID:39489739

GO term: HUSH2 complex
A protein complex that mediates transcriptional silencing of interferon-stimulated genes. In human, it is composed of TASOR2, PPHLN1 and MPHOSPH8.
Identifier: GO:0140286
Parent terms: is a chromatin silencing complex
